Organism: Sus scrofa
Source: Gene Ontology annotations
Aspect: molecular function
Evidence codes: IEA electronic annotation

Genes annotated directly (1):
- DAXX (death domain associated protein): enables, IEA

GO term: ATP-dependent H3-H4 histone complex chaperone activity
A histone chaperone that carries a H3-H4 histone complex, driven by ATP hydrolysis.
Identifier: GO:0140665
Synonyms: H3-H4 dimer loading activity; histone H3-H4 dimer loading activity
Parent terms: is a H3-H4 histone complex chaperone activity; is a ATP-dependent histone chaperone activity
